# TPCN2

Organism: Homo sapiens
Source: miEAA, miRTarBase mature

microRNAs (57):
hsa-miR-3163 hsa-miR-449a hsa-miR-6884-5p hsa-miR-6766-5p hsa-miR-4483 hsa-miR-6780a-5p hsa-miR-1307-3p hsa-miR-7106-5p hsa-miR-1304-3p hsa-miR-122-3p hsa-miR-6871-5p hsa-miR-549a-3p hsa-miR-34a-5p hsa-miR-6890-3p hsa-miR-1293 hsa-miR-548au-3p hsa-miR-124-3p hsa-miR-3689b-5p hsa-miR-6745 hsa-miR-30b-3p hsa-miR-485-5p hsa-miR-6756-5p hsa-miR-1976 hsa-miR-6741-3p hsa-miR-449b-5p
hsa-miR-3689a-3p hsa-miR-1247-3p hsa-miR-3689a-5p hsa-miR-4481 hsa-miR-4745-5p hsa-miR-4638-5p hsa-miR-603 hsa-miR-6779-5p hsa-miR-3692-3p hsa-miR-6127 hsa-miR-4279 hsa-miR-3689b-3p hsa-miR-3529-3p hsa-miR-4284 hsa-miR-34c-5p hsa-miR-4504 hsa-miR-4728-5p hsa-miR-6799-5p hsa-miR-2276-3p hsa-miR-3689f hsa-miR-3689e hsa-miR-6748-5p hsa-miR-363-5p hsa-miR-3689c hsa-miR-6883-5p
hsa-miR-3161 hsa-miR-6785-5p hsa-miR-1273h-5p hsa-miR-149-3p hsa-miR-6086 hsa-miR-8070 hsa-miR-377-5p
